Organism: Homo sapiens
Source: Probes & Drugs

Targets (7):
- JAK3 (Janus kinase 3): covalent
- MAPK1 (mitogen-activated protein kinase 1): covalent
- MELK (maternal embryonic leucine zipper kinase): covalent
- MAP2K4 (mitogen-activated protein kinase kinase 4): covalent
- RPS6KA3 (ribosomal protein S6 kinase A3): covalent
- BTK (Bruton tyrosine kinase): covalent
- CTSB (cathepsin B): covalent

Compound: Insecticidal agent 15
